Organism: Caenorhabditis elegans
Source: Alliance of Genome Resources disease annotations
Evidence codes: IEA electronic annotation

Associated genes (3):
- W04G3.5 (Ribose-phosphate pyrophosphokinase N-terminal domain-containing protein): implicated via orthology, IEA based on PRS1 (Sce)
- prps-1 (ribose-phosphate diphosphokinase): implicated via orthology, IEA based on PRPS1 (Hsa)
- unc-30 (Homeobox domain-containing protein;Homeobox protein unc-30): implicated via orthology, IEA based on PITX2 (Hsa)

Disease: Arts syndrome
An X-linked disease that is characterized by profound congenital sensorineural hearing impairment, early-onset hypotonia, delayed motor development, mild to moderate intellectual disability, ataxia, and increased risk of infection and has material basis in mutations of the PRPS1 gene.
Identifier: DOID:0050647
Synonyms: ARTS; fatal X-linked ataxia with deafness and loss of vision; lethal ataxia-deafness-optic atrophy; lethal ataxia with deafness and optic atrophy; MRXS18; MRXSARTS
Parent terms: is a syndromic X-linked intellectual disability; is a syndrome; is a Ataxia; is a Deaf-Blind Disorders
